Organism: Homo sapiens
Source: MSigDB 2026.2.Hs, GO biological process

Members (23):
- CD36 (CD36 molecule (CD36 blood group))
- PARK7 (Parkinsonism associated deglycase)
- NUP153 (nucleoporin 153)
- DDX39A (DExD-box helicase 39A)
- RBM10 (RNA binding motif protein 10)
- YWHAB (tyrosine 3-monooxygenase/tryptophan 5-monooxygenase activation protein beta)
- FERMT1 (FERM domain containing kindlin 1)
- UFM1 (ubiquitin fold modifier 1)
- SUMO1 (small ubiquitin like modifier 1)
- CHP1 (calcineurin like EF-hand protein 1)
- NFKBIA (NFKB inhibitor alpha)
- CABP1 (calcium binding protein 1)
- SIRT6 (sirtuin 6)
- SP100 (SP100 nuclear body protein)
- APOD (apolipoprotein D)
- YWHAE (tyrosine 3-monooxygenase/tryptophan 5-monooxygenase activation protein epsilon)
- TPR (translocated promoter region, nuclear basket protein)
- RAB23 (RAB23, member RAS oncogene family)
- RANGAP1 (Ran GTPase activating protein 1)
- BARD1 (BRCA1 associated RING domain 1)
- FAM76B (family with sequence similarity 76 member B)
- MDFIC (MyoD family inhibitor domain containing)
- SUFU (SUFU negative regulator of hedgehog signaling)

Gene list: GOBP_NEGATIVE_REGULATION_OF_NUCLEOCYTOPLASMIC_TRANSPORT
negative regulation of nucleocytoplasmic transport
Exact source: GO:0046823
